# translational initiation

Organism: Candida dubliniensis CD36
Source: Gene Ontology annotations
Aspect: biological process
Evidence codes: IEA electronic annotation

The process preceding formation of the peptide bond between the first two amino acids of a protein. This includes the formation of a complex of the ribosome, mRNA or circRNA, and an initiation complex that contains the first aminoacyl-tRNA.

Genes annotated directly: acts upstream of or within, IEA (10):
- TIF11 (Tif11p)
- SUI3 (translation initiation factor eIF2 subunit beta)
- EIF4E (translation initiation factor eIF4E)
- CD36_53960 (uncharacterized protein)
- GCD2 (translation initiation factor eIF2B subunit delta)
- CD36_08820 (uncharacterized protein)
- CD36_40820 (uncharacterized protein)
- CD36_01740 (uncharacterized protein)
- TIF5 (translation initiation factor eIF5)
- SUI1 (translation initiation factor eIF1)

Further genes annotated to more specific terms (9):
ARC1, CD36_19020, CD36_52430, DED1, GCD1, GCD6, GCD7, GCN3, TIF

Identifier: GO:0006413
Synonyms: translation initiation
Parent terms: is a metabolic process; part of translation
Child terms with annotated genes: cytoplasmic translational initiation (11)
